GO term: glycerol-3-phosphate dehydrogenase (NAD+) activity
Species: Danio rerio
Database: Gene Ontology annotations
Description: Catalysis of the reaction: NAD+ + sn-glycerol 3-phosphate = dihydroxyacetone phosphate + H+ + NADH.
Identifier: GO:0141152
Synonyms: alpha-glycerol phosphate dehydrogenase (NAD) activity; alpha-glycerophosphate dehydrogenase (NAD) activity; glycerol phosphate dehydrogenase (NAD) activity; glycerol-3-phosphate dehydrogenase (NAD) activity; glycerol-3-phosphate dehydrogenase [NAD+] activity; glycerophosphate dehydrogenase (NAD) activity
Parent terms: is a glycerol-3-phosphate dehydrogenase [NAD(P)+] activity
Aspect: molecular function
Evidence codes: ISS sequence or structural similarity

Genes annotated directly (1):
- gpd1l (glycerol-3-phosphate dehydrogenase 1 like): enables, ISS
